Organism: Homo sapiens
Source: Enrichr library COVID-19 Related Gene Sets 2021
Set type: gene sets from coronavirus studies: infection signatures, host interactors and screen hits
Resource: https://maayanlab.cloud/covid19/

Genes (454):
SLC26A4, RPL30, TPTE2, PTRH2, GRAMD1B, PARK7, CNNM3, FCF1, GPR183, FAM89B, RAVER2, NDUFC1, UBFD1, CLK4, THAP10, TACR2, RPS11, TMEM50B, UBE2W, SNX15, CNPY2, MUTYH, CD300LD, LSM1, TBCA,
PPIH, HSPBAP1, CR1, SLC33A1, PEF1, RPS17, ATP8B4, STK17A, TTPAL, CLEC4E, ORM1, STX7, TXNL4A, CHST2, KIF5C, PRKACB, SEC61G, ZMYM1, MORF4L1, RETN, NDFIP1, PIP4K2A, AUH, EXOSC1, RPS21,
LGR4, CDC34, ARL6IP6, NPM3, ATF1, NDUFA3, EIF3F, HDAC9, SPIN2A, GRINA, UTP15, SLC25A28, NSA2, CELF6, GABARAPL2, TOMM7, RPL27, LRRC28, DYNC2H1, PAIP1, ZWINT, RPS27, HES1, PSMB4, TRIM2,
ARVCF, GTF3A, TCTN1, ZSCAN30, ATXN7L1, PPA2, MRPL36, FBXO22, NDUFB6, ZBTB8A, BANF1, ISCA1, PDE7B, ESD, PLEKHA3, AHR, RPL5, DHRS12, KDM1B, PPP1R14B, MBOAT4, FGFR4, RNF167, NLRP6, UBE2D2,
PNPLA8, CDYL, ANKS6, LYRM7, CDK5R1, MRPS6, MRPL20, BOLA1, BCL11A, ADK, PKMYT1, DAW1, EEPD1, NGRN, PEX3, HOXA1, KBTBD7, SNAPIN, RPS8, CCNH, CNIH4, RPA3, NDUFB9, RABEPK, COMMD5,
TRMT112, FBXO9, CPD, GHITM, COL15A1, CRIP1, ARRDC4, EIF3K, ALG13, VPREB3, RPS5, IPMK, PNOC, HS3ST1, DNAJA2, YPEL4, HSPA13, OSTC, IKZF5, SAP30L, TBPL1, TUBG1, MEMO1, CTNNBIP1, FAR2,
PLAUR, CCNI, MYL6B, CACYBP, CD79B, PTGS2, GGPS1, CHP1, WBP1, BRD1, HID1, LYPLA1, ATP6V0D2, CMTM7, PRDX2, NIPA2, RND1, RNF11, TGIF1, MPC1, KCNK7, ANAPC16, CHCHD10, POLR2H, HYPK,
DEFA3, FAM167B, SIKE1, DCTN6, ANKRD22, NME1, KCNJ14, FCER1A, ZIK1, AKT2, AAMDC, CCDC167, NAA10, MRPS14, CCDC126, SS18L2, TMEM126B, COX5A, MPLKIP, FDX1, RPS27A, RPS26, ENTPD1, RPS12, SHCBP1,
CHKA, SLAMF8, SERF2, VPS36, CD58, BEND5, FEM1C, TANC2, TMEM64, DPY30, EEF1B2, LRIF1, NDUFB11, EPDR1, ZNF175, METTL23, PPM1M, CLDND2, DVL1, ZNF383, CMSS1, FNBP1L, CDK2AP1, SLIRP, THOC7,
PHKA2, ALPK3, GALNT3, GAB1, FSD1L, TMEM147, ZNF274, ZBTB44, ASB8, PARP16, MGAM, PAWR, SLC19A1, ZSWIM7, COX11, VPS37C, COPZ1, SKP1, DNAJC21, AIG1, RPL23A, MAP1LC3B2, GSK3A, CPA3, TGM3,
ELOF1, SKIL, SLC25A6, UBE2D1, KCTD7, VMA21, ATP6V1G1, ARHGAP42, PCBP2, ERRFI1, TMED5, BABAM1, PUS3, USE1, PGM2L1, TEN1, TIGD3, ALKBH7, MORF4L2, UBE2S, ZNF547, TNIP2, CHCHD2, MRPL23, THTPA,
TOMM22, PEA15, TIMM21, POMP, SPCS1, TRIM52, ZFP1, UQCRB, TEX2, RELL1, FITM2, PROK2, WNT5A, DCUN1D1, IL1B, DNAJA1, CHORDC1, RPL21, RPL12, TUBA1A, KBTBD8, BDKRB2, BRPF3, DUSP14, NEDD4L,
NTAN1, PET100, MIA, CDC42BPB, UBL5, RGCC, VPS29, DCTD, OST4, FCRLA, NDUFA13, PHYH, RPS3, CYB5A, AIDA, TMEM216, HAX1, EGLN2, HNRNPH2, VPS25, ADAT3, AP4S1, TPRA1, GTF2A2, STXBP6,
CETP, SMARCB1, CD160, AHCYL2, TMEM238, RMND5A, PNP, OCEL1, CREB3L4, GYS1, PSMB5, RWDD3, RPL35A, ATP13A3, GPANK1, TMEM230, MTHFD2, PROZ, TRA2A, TMEM65, SEC23A, TMEM120B, SMNDC1, FAM20A, SNRNP27,
FBP1, ANXA1, MAZ, ITGB1BP1, CCDC13, CHCHD5, ATG12, YBX1, ZNF550, KIF14, MAF, CKS2, NFKBID, CDKN3, TMEM38B, RAB11A, UFC1, PANK4, NR2C2, CDH26, ADORA2B, PRDX1, RAB18, ZNF570, UBALD2,
HEBP2, HRK, DHRS11, REXO2, RPL7A, GPX3, NDUFA1, CD46, IMMP1L, HMGB1, PTGES3, NDUFB8, JMJD7, KGD4, PDE6H, MPHOSPH6, ZNRF2, MIMS2, ZNF778, SPSB1, HIGD1A, RPS13, CMC2, LSM6, UXT,
STK11, MED18, LAMTOR5, FBXO30, RAB21, SUZ12, EIF3H, METAP1D, RAP1A, PTS, DENND6B, ABHD12, SLC16A11, DUSP23, JMJD6, MYCBP, KRTCAP2, SERPINE2, PHF2, CAMK1D, SSR3, MED31, RPL18, NDUFA12, MIB2,
RAB6A, CA8, CLEC4A, DCK, BDKRB1, BCL7C, RHOQ, SAR1B, COL18A1, FBL, SIAH2, FN3K, CORO7, LSM3, NDUFB5, JUND, CMTM2, RBM3, HOMER3, SGMS2, CAPS, MRPS17, USF2, AP1S2, TXNL1,
TIMM10B, PPP1CB, RPL10, DPCD

Gene set: Top 500 down genes for SARS-CoV-2 infection in Rhesus macaques at Group 1 dose in PBMCs at 4 DPI from GSE156701
Study: GSE156701
